Phenotype: chil gene expression induction lacking infection
Species: Caenorhabditis elegans
Database: WormBase phenotype annotations
Description: Animals exhibit, in the absence of infection, induction of chil (chitinase-like) genes (e.g. chil-27), known immune response effectors in response to oomycete infection.
Identifier: WBPhenotype:0002674
Synonyms: Chili (chil induction lacking infection) phenotype; Constitutive expression of ORR (Oomycete Recognition Response) genes
Parent terms: is a antimicrobial gene expression increased

Genes whose perturbation gives this phenotype (4):
- ddi-1 (Protein DDI1 homolog 1): (allele) WBPaper00066568
- skn-1 (BZIP domain-containing protein;Protein skinhead-1): (allele) WBPaper00066568; (RNAi) WBPaper00066568
- rpt-5 (26S protease regulatory subunit 6A): (RNAi) WBPaper00066568
- clec-178 (C-type lectin domain-containing protein): (RNAi) WBPaper00066568
